Organism: Homo sapiens
Source: Enrichr library Pfam InterPro Domains
Set type: genes whose proteins contain a domain or belong to a family
Resource: ftp://ftp.ebi.ac.uk/pub/databases/interpro/

Genes (30):
- CAMTA1 (calmodulin binding transcription activator 1)
- CAMTA2 (calmodulin binding transcription activator 2)
- EBF1 (EBF transcription factor 1)
- EBF2 (EBF transcription factor 2)
- EBF4 (EBF transcription factor 4)
- EXOC2 (exocyst complex component 2)
- IPR002909
- MET (MET proto-oncogene, receptor tyrosine kinase)
- MST1R (macrophage stimulating 1 receptor)
- NFAT5 (nuclear factor of activated T cells 5)
- NFATC1 (nuclear factor of activated T cells 1)
- NFATC2 (nuclear factor of activated T cells 2)
- NFATC3 (nuclear factor of activated T cells 3)
- NFKB1 (nuclear factor kappa B subunit 1)
- NFKB2 (nuclear factor kappa B subunit 2)
- PKHD1 (PKHD1 ciliary IPT domain containing fibrocystin/polyductin)
- PKHD1L1 (PKHD1 like 1)
- PLXNA1 (plexin A1)
- PLXNA2 (plexin A2)
- PLXNA3 (plexin A3)
- PLXNA4 (plexin A4)
- PLXNB1 (plexin B1)
- PLXNB2 (plexin B2)
- PLXNB3 (plexin B3)
- PLXNC1 (plexin C1)
- RBPJ (recombination signal binding protein for immunoglobulin kappa J region)
- RBPJL (recombination signal binding protein for immunoglobulin kappa J region like)
- REL (REL proto-oncogene, NF-kB subunit)
- RELA (RELA proto-oncogene, NF-kB subunit)
- RELB (RELB proto-oncogene, NF-kB subunit)

Gene set: IPT TIG rcpt
